Organism: Homo sapiens
Source: GenCC gene-disease validity submissions

Genes (1):
- CNKSR2 (connector enhancer of kinase suppressor of Ras 2): strong (x-linked, Labcorp Genetics (formerly Invitae)) PMID:22511892 PMID:25223753; strong (x-linked, G2P) PMID:22511892 PMID:25644381

Disease: intellectual developmental disorder, X-linked, syndromic, Houge type
Identifier: MONDO:0030909
